Rph3a
Mus musculus, miEAA, miRTarBase mature

microRNAs (5):
- mmu-miR-758-3p
- mmu-miR-34b-5p
- mmu-miR-3473c
- mmu-miR-301b-3p
- mmu-miR-19b-3p
